Relations of Homo sapiens MSGN1 in curated interaction databases, through Pathway Commons

MSGN1 interacts with AP1B1 (IntAct/BioGRID) [PMID 32296183]; ATP11B (IntAct/BioGRID) [PMID 32296183]; BRAT1 (IntAct/BioGRID) [PMID 32296183]; C2orf49 (BioGRID) [PMID 33961781]; CCDC172 (IntAct/BioGRID) [PMID 32296183]; CTAG1A (IntAct/BioGRID) [PMID 32296183]; CTAG1B (IntAct/BioGRID) [PMID 32296183]; DNALI1 (IntAct/BioGRID) [PMID 32296183]; EXOC7 (IntAct/BioGRID) [PMID 32296183]; FERD3L (BioGRID) [PMID 32296183]; HAP1 (IntAct/BioGRID) [PMID 32296183]; ID1 (IntAct/BioGRID) [PMID 32296183]; ID2 (IntAct/BioGRID) [PMID 32296183]; ID3 (IntAct/BioGRID) [PMID 32296183]; ID4 (BioGRID) [PMID 33961781]; IGFBP6 (IntAct/BioGRID) [PMID 32296183]; ITGB3BP (IntAct/BioGRID) [PMID 32296183]; LDOC1 (IntAct/BioGRID) [PMID 32296183]; MAGEA6 (IntAct/BioGRID) [PMID 32296183]; MYF5 (IntAct/BioGRID) [PMID 32296183]; MYL9 (IntAct/BioGRID) [PMID 32296183]; NECAB2 (IntAct/BioGRID) [PMID 32296183]; OST4 (IntAct/BioGRID) [PMID 32296183]; SERTAD3 (IntAct/BioGRID) [PMID 32296183]; TCF12 (IntAct/BioGRID) [PMID 32296183, 33961781].
MSGN1 interacts with TCF3 (BioGRID) [PMID 33961781]; TCF4 (IntAct/BioGRID) [PMID 32296183, 33961781]; TEPSIN (IntAct/BioGRID) [PMID 32296183]; TEX12 (IntAct/BioGRID) [PMID 32296183]; TRAF1 (IntAct/BioGRID) [PMID 32296183]; TTC23L (IntAct/BioGRID) [PMID 32296183]; USP28 (BioGRID) [PMID 33961781]; ZMYND12 (IntAct/BioGRID) [PMID 32296183]; ZWINT (IntAct/BioGRID) [PMID 32296183].